PMC1482699__F5
Homo sapiens, Harmonizome dataset PFOCR Pathway Figure Associations 2024

GenMAPP growth hormone (Gh) signaling pathway (Pathway Figure Optical Character Recognition, )

Study: PMC1482699
Link: https://pfocr.wikipathways.org/figures/PMC1482699__F5.html
Set type: pathway
Association: protein-pathway associations extracted from figures in published literature
Measurement: association by literature curation

Genes (26):
AK3, AR, CALM2, CEBPA, CEBPB, CEBPD, CRK, DAO, DUSP19, ELK1, FURIN, FYN, GHR, GHRH, GHRHR, GHRL, GRB10, NMI, PTPRT, SOCS2, SOCS4, SP1, SP3, SSTR2, STAT4,
STAT5B
